Organism: Homo sapiens
Source: Gene Ontology annotations
Aspect: molecular function
Evidence codes: IBA biological aspect of ancestor; IDA direct assay; IEA electronic annotation; ISS sequence or structural similarity

Genes annotated directly (8):
- HNRNPL (heterogeneous nuclear ribonucleoprotein L): enables, IDA PMID:25623890
- RBM20 (RNA binding motif protein 20): enables, IDA PMID:24960161; IDA PMID:34732726; IEA
- RBM24 (RNA binding motif protein 24): enables, ISS; IEA
- RBM4 (RNA binding motif protein 4): enables, IDA PMID:16260624
- RBM41 (RNA binding motif protein 41): enables, IBA
- RBM7 (RNA binding motif protein 7): enables, IDA PMID:25578728
- RBPMS (RNA binding protein, mRNA processing factor): enables, IDA PMID:24860013
- RNPC3 (RNA binding region (RNP1, RRM) containing 3): enables, IBA

Genes annotated directly: enables, IEA (4):
- EP300 (EP300 lysine acetyltransferase)
- HNRNPA2B1 (heterogeneous nuclear ribonucleoprotein A2/B1)
- SOX9 (SRY-box transcription factor 9)
- TARDBP (TAR DNA binding protein)

Further genes annotated to more specific terms (1):
- ELAVL4 (ELAV like RNA binding protein 4)

GO term: pre-mRNA intronic binding
Binding to an intronic sequence of a pre-messenger RNA (pre-mRNA).
Identifier: GO:0097157
Synonyms: pre-messenger RNA intronic binding; pre-mRNA intron binding
Parent terms: is a pre-mRNA binding
Child terms with annotated genes: pre-mRNA intronic pyrimidine-rich binding (2)
